Disease: craniofacial dysmorphism, skeletal anomalies, and impaired intellectual development syndrome 1
Species: Danio rerio
Database: Alliance of Genome Resources disease annotations
Description: A craniofacial dysmorphism, skeletal anomalies, and mental retardation syndrome that is characterized by cranial involvement with macrocrania at birth, brachycephaly, anomalies of middle fossa structures including hypoplasia of corpus callosum, enlargement of septum pellucidum, and dilated lateral ventricles, as well as cortical atrophy and hypodensity of the gray matter and that has material basis in homozygous mutation in the TMCO1 gene on chromosome 1q24.
Identifier: DOID:0081124
Synonyms: CFSMR1; CRANIOFACIAL DYSMORPHISM, SKELETAL ANOMALIES, AND IMPAIRED INTELLECTUAL DEVELOPMENT 1
Parent terms: is a autosomal recessive disease; is a craniofacial dysmorphism, skeletal anomalies, and mental retardation syndrome
Evidence codes: IEA electronic annotation

Associated genes (1):
- tmco1 (transmembrane and coiled-coil domains 1): implicated via orthology, IEA based on TMCO1 (Hsa)
